Organism: Caenorhabditis elegans
Source: WormEnrichr library GO Biological Process AutoRIF
Set type: genes linked to the term through PubMed papers that mention both

Genes (150):
- ham-3 (SWI/SNF chromatin-remodeling accessory subunit 1)
- cye-1 (G1/S-specific cyclin-E)
- daf-3 (Smad protein daf-3)
- lin-41 (Protein lin-41)
- par-3 (PDZ domain-containing protein;Partitioning defective protein 3)
- hsp-12.2 (Heat shock protein Hsp-12.2)
- hbl-1 (C2H2-type domain-containing protein;Hunchback-like protein)
- pha-4 (Defective pharyngeal development protein 4)
- sem-4 (Spalt-like protein sem-4)
- ain-2 (ALG-1)
- lin-35 (Retinoblastoma-like protein homolog lin-35)
- zyg-12 (Zygote defective protein 12)
- lin-12 (lin-12/Notch intracellular domain)
- hmr-1 (Cadherin-related hmr-1)
- epg-2 (Ectopic P granules protein 2)
- ins-6 (putative insulin-like peptide beta-type 5)
- lig-4 (DNA ligase IV)
- daf-12 (Nuclear hormone receptor HR3;Nuclear hormone receptor family member daf-12)
- smc-4 (Structural maintenance of chromosomes protein 4)
- glo-3 (Gut granule LOss)
- farl-11 (DUF3402 domain-containing protein;Far11/STRP C-terminal domain-containing protein)
- mrck-1 (Serine/threonine-protein kinase mrck-1;non-specific serine/threonine protein kinase)
- daf-36 (Cholesterol 7-desaturase)
- let-23 (Receptor tyrosine-protein kinase let-23;receptor protein-tyrosine kinase)
- gex-3 (Membrane-associated protein gex-3)
- dbl-1 (Protein dbl-1)
- acn-1 (Inactive angiotensin-converting enzyme-related protein)
- cdc-42 (Cell division control protein 42 homolog)
- cyk-1 (WAPL domain-containing protein)
- gly-12 (Alpha-1,3-mannosyl-glycoprotein 2-beta-N-acetylglucosaminyltransferase)
- mel-28 (Protein mel-28)
- let-711 (CCR4-NOT transcription complex subunit let-711)
- ssu-1 (Sulfotransferase ssu-1)
- daf-7 (Dauer larva development regulatory growth factor daf-7)
- ego-1 (RNA-directed RNA polymerase)
- meg-3 (uncharacterized protein)
- ham-1 (Stork-head box protein ham-1)
- hlh-25 (Helix-loop-helix protein 25)
- sun-1 (Sun domain-containing protein 1)
- daf-2 (Insulin-like receptor subunit beta;Protein kinase domain-containing protein;receptor protein-tyrosine kinase)
- exc-5 (DH domain-containing protein)
- sepa-1 (Protein sepa-1)
- swsn-2.2 (SWI/SNF chromatin-remodeling accessory subunit 2)
- elt-4 (putative transcription factor elt-4)
- cyb-1 (G2/mitotic-specific cyclin-B1)
- cdc-25.2 (M-phase inducer phosphatase;M-phase inducer phosphatase cdc-25.2)
- rfl-1 (NEDD8-activating enzyme E1 catalytic subunit)
- ins-1 (Insulin-like peptide INSL5)
- dcn-1 (Defective in cullin neddylation protein 1)
- mel-26 (Protein maternal effect lethal 26;Protein roadkill)
- pgrn-1 (Granulins domain-containing protein)
- end-3 (GATA-type domain-containing protein)
- ani-1 (Anillin-like protein 1)
- end-1 (GATA-type domain-containing protein)
- dpy-27 (Chromosome condensation protein dpy-27)
- daf-28 (uncharacterized protein)
- mes-1 (Protein mes-1)
- rib-2 (Exostosin-like-3 homolog)
- cul-2 (Cullin-2)
- atx-2 (Ataxin-2 homolog;Sm domain-containing protein)
- lin-23 (F-box domain-containing protein;F-box/WD repeat-containing protein lin-23)
- inft-2 (FH2 domain-containing protein)
- nhr-1 (Nuclear hormone receptor family member nhr-1;Nuclear receptor domain-containing protein)
- cyd-1 (G1/S-specific cyclin-D)
- dyn-1 (Dynamin)
- puf-8 (PUM-HD domain-containing protein)
- hsp-90 (Heat shock protein 90)
- pdfr-1 (Calcitonin receptor-like protein 1)
- pcn-1 (Proliferating cell nuclear antigen)
- mtl-1 (Metallothionein-1)
- cdk-1 (Cyclin-dependent kinase 1)
- cyh-1 (Cyclin-H)
- daf-16 (Forkhead box protein O)
- xnd-1 (X chromosome NonDisjunction factor)
- ain-1 (ALG-1 INteracting protein)
- mei-2 (Meiotic spindle formation protein 2)
- mpk-1 (Mitogen-activated protein kinase mpk-1)
- mab-3 (Protein male abnormal 3)
- lin-22 (Helix-loop-helix protein lin-22)
- nhr-25 (Nuclear hormone receptor family member nhr-25)
- lin-3 (EGF-like domain-containing protein;Protein lin-3)
- smo-1 (Small ubiquitin-related modifier)
- nos-2 (Nanos-type domain-containing protein)
- ekl-1 (Tudor domain-containing protein)
- swsn-4 (SWI/SNF chromatin remodeling complex core catalytic subunit swsn-4)
- spn-4 (RRM domain-containing protein)
- fkh-9 (Forkhead transcription factor fkh-9)
- elt-2 (Transcription factor elt-2)
- dnj-24 (J domain-containing protein)
- nos-1 (Nanos-type domain-containing protein)
- drh-3 (Helicase ATP-binding domain-containing protein)
- unc-129 (BMP-like protein unc-129)
- gck-1 (Germinal center kinase 1;non-specific serine/threonine protein kinase)
- daf-18 (Phosphatidylinositol 3,4,5-trisphosphate 3-phosphatase and dual-specificity protein phosphatase daf-18)
- mcm-5 (DNA replication licensing factor mcm-5)
- ulp-1 (Sentrin-specific protease)
- sao-1 (GYF domain-containing protein;Suppressor of aph-1)
- abi-1 (SH3 domain-containing protein)
- ced-3 (Cell death protein 3 subunit p17)
- gly-13 (Putative alpha-1,3-mannosyl-glycoprotein 2-beta-N-acetylglucosaminyltransferase)
- hmp-2 (Armadillo/beta-catenin-like repeat protein;Beta-catenin-like protein hmp-2)
- cut-3 (Cuticlin-3)
- meg-1 (Protein meg-1)
- gex-2 (Cytoplasmic FMR1-interacting protein homolog)
- oma-1 (CCCH-type zinc finger protein oma-1)
- cyb-3 (G2/mitotic-specific cyclin-B3)
- gld-1 (Female germline-specific tumor suppressor gld-1)
- sem-2 (Transcription factor sem-2)
- brc-1 (Breast cancer type 1 susceptibility protein homolog;RING-type E3 ubiquitin transferase BRCA1)
- nhr-67 (Nuclear hormone receptor family member nhr-67)
- pgl-1 (Guanyl-specific ribonuclease pgl-1)
- lag-2 (Protein lag-2)
- hecd-1 (E3 ubiquitin-protein ligase;E3 ubiquitin-protein ligase hecd-1)
- zfp-1 (Zinc finger protein zfp-1)
- let-607 (CREB-H transcription factor homolog let-607)
- ins-4 (putative insulin-like peptide beta-type 1)
- grh-1 (GRHL1/CP2 C-terminal domain-containing protein;Grainyhead-like protein 1 homolog;Grh/CP2 DB domain-containing protein)
- wee-1.3 (Membrane-associated tyrosine- and threonine-specific cdc2-inhibitory kinase wee-1.3)
- clec-174 (C-type lectin domain-containing protein)
- fbf-2 (Fem-3 mRNA-binding factor 2)
- gly-14 (Alpha-1,3-mannosyl-glycoprotein 2-beta-N-acetylglucosaminyltransferase)
- apl-1 (Amyloid-beta-like protein)
- lin-28 (Protein lin-28)
- gld-2 (Poly(A) RNA polymerase gld-2;polynucleotide adenylyltransferase)
- sma-9 (Transcription factor sma-9)
- ulp-2 (Ubiquitin-like protease 2;Ubiquitin-like protease family profile domain-containing protein)
- osm-9 (Ion transport domain-containing protein)
- unc-130 (Forkhead box protein unc-130)
- mei-1 (Meiotic spindle formation protein mei-1)
- elt-7 (Transcription factor elt-7)
- mbk-2 (Dual specificity tyrosine-phosphorylation-regulated kinase mbk-2)
- kri-1 (FERM domain-containing protein)
- exc-6 (Excretory canal abnormal protein 6)
- vit-2 (Vitellogenin-2)
- cul-3 (Cullin family profile domain-containing protein;Cullin neddylation domain-containing protein;Cullin-3)
- ced-10 (Ras-related protein ced-10)
- sptf-3 (Specificity protein transcription factor 3)
- wve-1 (WH2 domain-containing protein;Wiskott-Aldrich syndrome protein family member)
- unc-3 (Transcription factor unc-3)
- air-2 (Aurora/IPL1-related protein kinase 2)
- let-754 (Adenylate kinase)
- oma-2 (CCCH-type zinc finger protein oma-2)
- sig-7 (Peptidyl-prolyl cis-trans isomerase sig-7)
- cyl-1 (Cyclin L homolog cyl-1)
- unc-73 (CRAL-TRIO domain-containing protein;DH domain-containing protein;Rho guanine nucleotide exchange factor 26;Triple functional domain protein)
- rei-1 (Guanine nucleotide exchange factor rei-1)
- mys-1 (Histone acetyltransferase Tip60 homolog)
- egl-43 (Zinc finger protein egl-43)
- fil-1 (Lipase)
- alkb-8 (Fe2OG dioxygenase domain-containing protein)

Gene list: regulation of embryonic development (GO:0045995)
